RNA accumulation: increased (tunicamycin)
Saccharomyces cerevisiae S288C, Saccharomyces Genome Database phenotype annotations

Parent terms: is a RNA accumulation: increased

Genes whose perturbation gives this phenotype (1):
- MED2 (Med2p): null, classical genetics, up-regulated relative to wt in ER stress-inducing conditions PMID:33045248; null, classical genetics, up-regulated relative to wt in ER stress-inducing conditions; degree of TM-stressed induced up-regul PMID:33045248; overexpression, classical genetics, up-regulated relative to wt in ER stress-inducing conditions PMID:33045248
